Phenotype: normal protein localization to interphase microtubule
Species: Schizosaccharomyces pombe
Database: PomBase single-locus phenotype annotations
Description: A cell phenotype observed in the vegetative growth phase of the life cycle in which the localization of a protein to a cytoplasmic microtubule is normal (i.e. indistinguishable from wild type) during interphase of the mitotic cell cycle.
Identifier: FYPO:0005842
Synonyms: normal protein localisation to cytoplasmic microtubule during mitotic interphase; normal protein localisation to interphase microtubule; normal protein localization to cytoplasmic microtubule during interphase during vegetative growth; normal protein localization to cytoplasmic microtubule during interphase of mitotic cell cycle; normal protein localization to cytoplasmic microtubule during mitotic interphase; normal protein localization to interphase cytoplasmic microtubule
Parent terms: is a normal protein localization during vegetative growth
Child terms with annotated genes: normal protein localization to interphase microtubule plus-end (6)

Genes whose perturbation gives this phenotype (2):
- alp14 (microtubule polymerase alp14): alp14deltaTOG (partial_amino_acid_deletion, Not assayed or wild type, microscopy) PMID:24790093; alp14deltatubBD (partial_amino_acid_deletion, Not assayed or wild type, microscopy) PMID:24790093
- alp7 (kinetochore-associated protein Alp7): alp7-738 (unknown, Not assayed or wild type, microscopy) PMID:14742702

Further genes annotated to more specific terms (5):
- mal3 (microtubule-binding protein Mal3)
- mto1 (gamma tubulin complex linker Mto1)
- tea1 (cell end marker Tea1)
- tea2 (kinesin family plus-end directed microtubule motor Tea2)
- tip1 (CLIP170 family protein Tip1)
